Phenotype: abnormal neuroendocrine gland physiology
Species: Mus musculus
Database: Mouse Genome Informatics, Mammalian Phenotype annotations of single-gene genotypes
Description: any functional anomaly of any of the organized aggregations of cells that function as secretory or excretory organs and that release hormones in response to neural stimuli
Identifier: MP:0013570
Parent terms: is a abnormal nervous system physiology; is a abnormal endocrine gland physiology
Child terms with annotated genes: abnormal pituitary gland physiology (28); abnormal pineal gland physiology (2)

Genes whose perturbation gives this phenotype (1):
- Slc17a9 (solute carrier family 17, member 9): Slc17a9<tm1Nomu>/Slc17a9<tm1Nomu> PMID:25331291

Further genes annotated to more specific terms (30):
- Gsx1 (GS homeobox 1)
- Prl3c1 (prolactin family 3, subfamily c, member 1)
- Arnt2 (aryl hydrocarbon receptor nuclear translocator 2)
- Drd2 (dopamine receptor D2)
- Sytl4 (synaptotagmin-like 4)
- Pcsk1 (proprotein convertase subtilisin/kexin type 1)
- Npffr1 (neuropeptide FF receptor 1)
- Rasgrf1 (RAS protein-specific guanine nucleotide-releasing factor 1)
- Aanat (arylalkylamine N-acetyltransferase)
- Gal (galanin and GMAP prepropeptide)
- Ddo (D-aspartate oxidase)
- Kalrn (kalirin, RhoGEF kinase)
- Gnrh1 (gonadotropin releasing hormone 1)
- Wwox (WW domain-containing oxidoreductase)
- Gnrhr (gonadotropin releasing hormone receptor)
- Otx1 (orthodenticle homeobox 1)
- Prl (prolactin)
- Thrb (thyroid hormone receptor beta)
- Asmt (acetylserotonin O-methyltransferase)
- Esr1 (estrogen receptor 1 (alpha))
- Chd7 (chromodomain helicase DNA binding protein 7)
- Egr1 (early growth response 1)
- Mirc33
- Pou1f1 (POU domain, class 1, transcription factor 1)
- Scg3 (secretogranin III)
- Prop1 (paired like homeodomain factor 1)
- Apoe (apolipoprotein E)
- Nog (noggin)
- Gk (glycerol kinase)
- Slc6a3 (solute carrier family 6 (neurotransmitter transporter, dopamine), member 3)
